# KAT2B

Organism: Homo sapiens
Source: miEAA, NPInter mature

microRNAs (58):
hsa-miR-105-3p hsa-miR-10a-3p hsa-miR-1207-3p hsa-miR-126-3p hsa-miR-137-3p hsa-miR-138-1-3p hsa-miR-140-3p hsa-miR-16-2-3p hsa-miR-183-3p hsa-miR-192-3p hsa-miR-195-3p hsa-miR-2053 hsa-miR-25-3p hsa-miR-3074-3p hsa-miR-3121-3p hsa-miR-3123 hsa-miR-3163 hsa-miR-32-3p hsa-miR-330-3p hsa-miR-338-3p hsa-miR-34a-3p hsa-miR-361-3p hsa-miR-363-3p hsa-miR-367-3p hsa-miR-374a-3p
hsa-miR-374b-3p hsa-miR-377-3p hsa-miR-379-3p hsa-miR-380-3p hsa-miR-411-3p hsa-miR-424-3p hsa-miR-4261 hsa-miR-4282 hsa-miR-450b-3p hsa-miR-466 hsa-miR-494-3p hsa-miR-497-3p hsa-miR-507 hsa-miR-512-3p hsa-miR-513a-3p hsa-miR-518a-3p hsa-miR-527 hsa-miR-548c-3p hsa-miR-548d-3p hsa-miR-548e-3p hsa-miR-548l hsa-miR-548t-5p hsa-miR-557 hsa-miR-570-3p hsa-miR-590-3p
hsa-miR-656-3p hsa-miR-7-1-3p hsa-miR-7-2-3p hsa-miR-767-3p hsa-miR-889-3p hsa-miR-9-3p hsa-miR-92a-1-5p hsa-miR-92b-3p
